Organism: Mus musculus
Source: MSigDB 2026.2.Mm, GO molecular function

Members (30):
- Gria2 (glutamate receptor, ionotropic, AMPA2 (alpha 2))
- Asic3 (acid-sensing ion channel 3)
- Grin1 (glutamate receptor, ionotropic, NMDA1 (zeta 1))
- Tpcn1 (two pore channel 1)
- Grin2d (glutamate receptor, ionotropic, NMDA2D (epsilon 4))
- Tpcn2 (two pore segment channel 2)
- Itpr2 (inositol 1,4,5-triphosphate receptor 2)
- Ryr3 (ryanodine receptor 3)
- Gria3 (glutamate receptor, ionotropic, AMPA3 (alpha 3))
- Gria1 (glutamate receptor, ionotropic, AMPA1 (alpha 1))
- P2rx4 (purinergic receptor P2X, ligand-gated ion channel 4)
- Grin2b (glutamate receptor, ionotropic, NMDA2B (epsilon 2))
- Trpm2 (transient receptor potential cation channel, subfamily M, member 2)
- Grik1 (glutamate receptor, ionotropic, kainate 1)
- Grik3 (glutamate receptor, ionotropic, kainate 3)
- Grik2 (glutamate receptor, ionotropic, kainate 2 (beta 2))
- Itpr3 (inositol 1,4,5-triphosphate receptor 3)
- P2rx1 (purinergic receptor P2X, ligand-gated ion channel, 1)
- Mcoln3 (mucolipin 3)
- Ryr1 (ryanodine receptor 1, skeletal muscle)
- Bnip1 (BCL2/adenovirus E1B interacting protein 1)
- Pkd2 (polycystin 2, transient receptor potential cation channel)
- Trpa1 (transient receptor potential cation channel, subfamily A, member 1)
- Trpm8 (transient receptor potential cation channel, subfamily M, member 8)
- Itpr1 (inositol 1,4,5-trisphosphate receptor 1)
- Trpv1 (transient receptor potential cation channel, subfamily V, member 1)
- Mcoln1 (mucolipin 1)
- Grin2a (glutamate receptor, ionotropic, NMDA2A (epsilon 1))
- Ryr2 (ryanodine receptor 2, cardiac)
- Mcoln2 (mucolipin 2)

Gene list: GOMF_LIGAND_GATED_CALCIUM_CHANNEL_ACTIVITY
ligand-gated calcium channel activity
Exact source: GO:0099604
